# hsa-miR-3545-5p

Organism: Homo sapiens
Source: Enrichr library TargetScan microRNA 2017
Set type: predicted targets of a microRNA
Resource: http://www.targetscan.org/

Genes (1750):
PABIR1, RASGEF1C, HMOX1, ZNF473, ALOX5, CYB5D1, EGR2, SBNO2, SLC13A4, CFAP263, ZNF512B, IDI1, YWHAG, NRSN2, COG6, CABP7, IGF1, RALA, MCTP1, CUL3, SPATA6, PSRC1, PDX1, GTPBP10, STN1,
VANGL2, PAG1, PDZRN3, RECK, TUB, NRXN1, NFE2L2, PPTC7, SLC24A2, MASP1, FBXO45, FAM114A1, SLC24A4, RPL39L, GLYATL1, SOS1, NBEAL1, TIPARP, NSD2, ATAT1, SETX, KCNA6, RBMS3, MCOLN3, ZC3H11A,
UNC5D, LEPROTL1, ARL8B, TGFBR1, ST8SIA4, AFTPH, NCEH1, SPECC1L, TREM1, ARHGAP32, FMNL3, PPARA, ARHGAP31, TMTC1, MATR3, CKAP2, CLASP1, DCLRE1C, WDR4, ZBED4, CASP14, HECW2, SUPT7L, CUBN, KSR2,
CDPF1, SLC36A4, ZNF223, SGCD, LIFR, NR1H2, ZRANB1, CHD8, LAT2, ANKS4B, AXIN2, MCM9, TM4SF18, ST3GAL2, CXCL9, ZNF107, PSEN1, LARGE1, NEUROD2, PRR3, IREB2, NCSTN, SMIM15, PNMA5, SAMD3,
SMAD4, UBQLN4, PRPF40A, CTSO, UQCR10, KCNQ4, GNA13, TMCC3, TARS3, RNF24, GPR12, CNOT8, ZKSCAN5, SLC2A1, STAG3L4, ARMH3, EPX, ZNF800, CABP5, ABHD2, DPYD, AFAP1, ANKRD44, MAPKAPK2, KLF6,
LASP1, CDIP1, SCRN1, KIAA1210, SNW1, ATXN7, PSD4, PNRC2, SERTAD2, CYP2W1, PPM1K, GRIP1, SIGLEC5, NMD3, ELK4, MS4A2, FGF1, IGFN1, LANCL2, MCTP2, HAGHL, FBN1, WASF1, MEGF8, GDF10,
DEK, LZTS3, TRIM24, LCOR, ELN, CISD2, SP7, CYSLTR2, TAX1BP1, IFNLR1, FOXP2, EPG5, SKAP2, MDM4, GUF1, DDAH1, ARHGEF40, OSMR, SLC25A44, ANKRD10, IPO5, SLC9A1, POLM, CUX2, OAS3,
MPRIP, OOSP2, SMAD5, HOXD11, CC2D1B, RASGRF1, MAN1A2, OPA3, OXR1, RBBP8NL, ADAMTS5, KDELR2, CTSV, ADAT2, IPO9, DCAF17, GPR65, ZSWIM6, TAF2, FSTL4, PSKH1, ZNF287, TMEM52B, CLMN, CD40LG,
ZBTB45, NRP1, DNAJB4, SLFN5, ARF6, CADPS, PPP2CA, MROH9, PLD1, ULK2, TRAK1, ZNF230, AGPS, DDX6, UBE2V1, TRIO, TMEM168, ZC3H6, PLXNA1, BTRC, STC1, POFUT1, SAP30BP, LNX2, KLRG1,
CSRNP1, HEY1, PEX13, NEK5, FLI1, CTU1, ZNF793, GABBR2, TRMT2B, ZNF213, GNL3L, PACSIN1, MGAT4A, TBC1D22B, STMN1, TMLHE, RWDD4, ASPH, KIF11, TOX3, USP14, FUT9, RRM2, SPIB, RUFY2,
SUB1, CAND1, CD300C, SORCS1, OTX1, NANOS1, GDF3, MON2, WFDC6, GALNT6, NEMP2, LAMP2, ATP2B4, MED13L, B3GNT6, ZNF710, BCL2L1, RBM4, CPLX4, FAM168B, SIX3, TMEM64, MYT1, ADPRHL1, RCBTB1,
CENPN, TPCN1, PPP1CB, DUSP16, PGAP3, BOD1L1, RAB11FIP1, TTYH1, DCAF4L1, ATRX, SLC16A9, RIMOC1, MYO10, TAB3, NIFK, RUBCN, PLEKHH1, OSBP, TSPAN3, SBF1, RALGDS, CENPA, CAPN1, RFFL, PHF6,
CREB3L1, INO80D, DUOX2, STK17A, STXBP4, CLCN6, GNPTAB, BACH1, CYRIA, GPR161, TCHHL1, GALR1, TSEN34, TLL1, UBA6, LMBRD2, GRK3, COX15, CLSTN1, ARL10, RASSF2, SOX11, DSG1, ABCC4, P4HB,
MMP15, TNFSF15, GRIN2A, NUCKS1, MCF2L, BCAT1, UVSSA, TOR1AIP2, SYNRG, PRKCG, CUX1, DCDC2B, EIF4EBP2, MACIR, RUNX2, DLX2, GMNC, SLC12A8, VMA21, ZFP14, PHYHIPL, XKR6, ZKSCAN4, N4BP2L1, C6orf89,
E2F3, GPRIN1, SOX1, WNK1, USP31, SLC7A1, ZYG11A, KATNIP, PPIL2, SELENBP1, UBQLN3, ARMC7, FOXQ1, MMS22L, ZDHHC14, DOCK4, RAP1B, SH3TC2, ADGRE2, CABLES2, HTR1F, UTP23, PXMP4, LMX1B, C19orf44,
NACC2, POLR2L, EEIG2, GDNF, SACM1L, KCTD12, ADCY3, FOXRED2, LYRM2, SUSD6, RFK, GDAP1, PIK3R3, CHST1, CHM, KCNV1, FGD4, MUC7, TMEM98, BRWD1, ESCO1, ERLIN1, POLR3A, IPO7, FNBP1L,
CD276, AGL, ACBD7, RNASEH2B, PFKFB4, BMPR2, NLRX1, ARRB1, RRP7A, YWHAQ, CLPTM1, TMEM229B, CFLAR, PRKN, ACSL6, DCUN1D5, SYT1, ABHD5, VAT1L, AKT2, CREG2, TSPAN1, MRPS25, AMER1, FKBP5,
COL6A6, CEBPG, CHURC1, INHBC, PCGF3, MTF1, FBXL8, ATP10B, AIRE, TANK, SMR3B, IYD, ERVFRD-1, SUGCT, LANCL3, ZNF200, CDC73, RCOR1, HYCC1, ZNF250, FZD3, ATP10D, ZNF529, TULP4, SHANK2,
ARHGAP33, STEAP2, TM7SF3, KDM1B, BLTP1, SPATA16, NIPA1, ZNF653, TNFSF10, LILRB4, POLR1G, RNF122, KPNA3, STRBP, CDKN2B, SNED1, PLEKHA8, ADAM10, EPS15, GFRA4, NPL, LMO7, F9, ARK2C, SRSF7,
KIAA1191, TMEM135, POLH, UBXN7, NEURL1B, LYSMD3, PLXNA4, ZXDB, TMEM260, AP5Z1, SMOC2, RBM12B, LMAN1, ADAR, ITGA3, ZNF346, ANO1, PALD1, SIRPB1, CTAGE1, BPIFA2, ZNF441, PPARGC1B, TAFA4, WASF3,
MGST2, ITK, NCOA5, PRR23A, SELENOF, RRP15, SSX5, ACKR4, FAM234B, CDK20, RCAN2, CTNND1, SLC6A19, ARHGEF38, CBLIF, MYT1L, SYT16, SIPA1L2, KREMEN1, SRSF12, TBC1D22A, PLIN4, PCDH11X, METTL23, MTSS1,
CD300E, PPFIBP1, MS4A1, VNN1, MDGA1, TMEM254, SFMBT2, PLA2G12A, NEURL4, PTPN9, RNF180, IFT70A, DCLK3, SEMA4F, INA, THAP12, KCNN3, FBLIM1, RPS6KL1, ZBTB10, MMP12, NLK, TMEM268, NIPSNAP1, NPR3,
LRRK2, BIK, MAGI2, SYCP2, EEIG1, PHIP, CD2AP, ZNF827, TBL1X, GJB1, MXRA7, ZZEF1, RBM14, GABRA4, VAC14, SHROOM3, ABI2, CDYL2, CPLX2, DPP10, PKLR, ATPSCKMT, ARL5A, MINAR1, PAX6,
GPR88, PKHD1, AMER3, ATG13, ZNF578, SORBS3, COL4A3, SMCR8, NDNF, WDR41, EFHD1, CDV3, ZNF709, ANKRD17, DBT, GET1, RGS20, EMCN, HELZ, ZRANB2, LHCGR, SDC2, KAT2B, RMDN3, RBFA,
TMEM50A, NFKBIE, EDA, BKGD, TCN2, CLRN1, TDRD1, PTAR1, ITGB1, RIMS4, SRCAP, SYT2, ARL15, TLR4, ELF5, ZBBX, SNPH, FRAT2, CHMP3, FBXL20, MBD1, MAVS, XRRA1, COLQ, NUDT21,
VCPIP1, LRRC52, STEAP4, RFX3, WDR7, NPC1L1, WDR76, CDK6, VMA22, CCNC, DYNLT3, CBLL1, STIM1, CNTN2, MYO6, YIPF6, IGF2BP1, KLRC2, BBS1, TMED5, RIC3, SCLT1, VSTM4, TVP23B, ZNF781,
CBL, MSL3, INTS14, PAIP2B, PGR, PPP1R17, CYB561D1, NADK2, CBLN4, CEBPD, BEND4, BBX, SLC14A2, TPM3, HDAC7, LINC01588, FUT8, ICA1L, PRXL2B, PLK3, TCAIM, SYVN1, HMGB3, USP22, ZNF322,
KIAA1143, BEND3, SNX13, EPB41L4B, XK, ARHGAP35, MED19, AKAP11, ABTB3, UTP25, CDK16, ZC3HAV1, ORC4, PPM1F, TMEM97, C22orf23, LAIR1, PDGFRA, ABHD17B, LRRC2, MNS1, LPGAT1, TMEM218, CYP4F3, FERMT1,
ARHGAP11A, DOK4, CYCSP5, PPIE, CCDC102B, CRHR1, LRRC34, SMARCA5, GZF1, KIF6, SYT8, ZMYND8, SLC26A4, DHX33, CCDC85C, VAPB, MRO, RNF43, CYBC1, MYH9, ZNF770, CD59, TMPRSS11B, DCUN1D4, SLC16A2,
DECR1, RNASE11, NAPB, PTBP3, STX5, MLF2, ARPIN-AP3S2, YOD1, TSSK2, FXR1, ZNF19, SLC2A13, NF1, IKZF2, ABCB10, PDPK1, RTL10, TANC2, ATP2A2, RSPO1, VAPA, KANSL3, LZTS1, GLIPR2, OTUD5,
PCDH1, GOSR2, TPD52L1, GXYLT1, CD151, KHNYN, PPM1E, CELSR1, AFG2A, ST7L, ERC2, KLHL5, JADE1, GNAI3, TP63, ZNF483, DNAL4, GABRB3, PRDM2, NCAM1, DCC, DZIP1, FZD4, RABGEF1, CYB561A3,
CCDC50, GOLGB1, SLC37A4, ZNF557, SAP30L, KIAA0408, SCN7A, DOCK8-AS1, C6orf47, TFCP2L1, BLOC1S4, ADIPOQ, AURKA, PRRG1, TESMIN, STX1A, RGMB, FANCC, ATRNL1, PRR5L, DIPK1A, WDR33, HAPLN4, AXIN1, ZHX3,
NEDD9, PDE5A, ZCCHC17, EXOC8, CYP20A1, SLC30A7, DPY19L3, PSMF1, GBA3, SERF2, RBM25, ABHD11, CCNE2, CREBRF, ZNF136, SLC25A2, TRIM66, ZNF829, ADM2, CEP20, SLC66A1, NEXMIF, TMEM63A, HID1, TEAD1,
JDP2, SEPTIN11, TBC1D14, CCDC71L, MRPS14, OXGR1, CD226, CAPN12, ATXN10, CD44, GTF3C2, NFASC, B3GAT1, ATP6V1E2, C3orf18, RAP2A, MRAS, EXTL1, HHEX, ASF1A, TM9SF3, ATG5, PIP4K2B, SMAD2, ZSCAN25,
C4orf46, MOB1A, MB21D2, ESRP2, ANKRD33B, PHF24, UBE2R2, KRAS, SIAH2, SMYD1, ELOVL6, FAM222A, CDHR1, CMIP, PHC3, SLC25A4, EMP2, CXCL12, CCDC144NL, CHRNA1, MOB3B, ENDOV, DCP1A, AARS1, KRR1,
MRPS12, MYO7A, TNFRSF1B, FNBP1, TAF1, ONECUT2, MYH10, TXNDC17, B3GNT9, LAMC1, POLR1D, DDA1, MYOD1, MLLT3, SYPL2, GLYCTK, MLLT6, RORC, KCTD3, PPP1R3D, DCDC1, ANKRD22, WLS, DDX3Y, AGPAT4,
HLA-DPB1, ITGB8, RBBP4, VEGFA, HTR7, SRP19, WDR89, SLC9A9, AFF2, FAXC, MED13, HEG1, ENTPD1, TRPM6, ZBTB33, SCARB2, TACC1, KCMF1, KDM4E, PXT1, MLEC, SLC35B4, DDHD1, NTM, CHIC1,
PREPL, SLC16A12, RAB3IP, C2orf68, MAPDA, SCAI, FBXO21, ATP11B, RRM2B, TRIM62, STXBP5L, C1orf21, MEGF6, CD274, RASAL2, CPT1A, CIMAP3, MICAL3, RNF125, CDC40, RHD, ZNF682, RPL28, CCL14, MAST3,
MMD, PAFAH1B2, KLF9, ZNF772, KPRP, ARK2N, GSK3B, DCTN6, SNRNP48, IGFBP5, PRKAA2, COX6B2, MAP3K2, SRRM1, SIN3B, SEPTIN2, SZT2, VTA1, RAPH1, RNF103, TMEM131, BSN, TRMT9B, FGF9, PURB,
ATXN2L, HDAC6, MYOZ3, ARL1, KCNH1, EYS, POU6F1, NATD1, NFIB, STAB1, LILRA6, TMEM217, SIRPA, ARHGAP28, SNX16, EEF1A1, HAPLN1, MOB3C, KLB, SP100, MROH6, AIDA, GPR26, SLC6A9, EEF2K,
PRKAR2A, SLC71A1, ZNF37A, FGF2, KATNAL1, SYNJ1, C9orf163, CRCP, TBX15, GAS7, AOPEP, DNAJB7, FMN1, TRAF3, TPD52L3, ERBB2, KLHL3, ACOT7, SLC30A8, AQP7, ZDHHC15, ZNF555, HRG, CEACAM6, FLT4,
PRPH, TOLLIP, ST6GALNAC5, ZNF519, PLAAT5, LRRC15, BEND6, ST8SIA3, LIMS1, RAD50, POGZ, SAMD12, SPOCK2, BBC3, RNF169, EYA3, LRRTM2, CCNJL, LDLRAP1, C1R, AGMAT, PRR27, BAK1, THEM6, DNM2,
TIE1, HSDL1, ZFX, ATP6V0D2, ZBTB4, CDK14, PTCHD1, ELAVL2, TBC1D5, TAX1BP3, TNFAIP1, SNX20, FAM131A, ZNF445, HOMEZ, PRR20E, EHMT1, ZNF696, B3GNT2, DDX21, MAGOHB, RBM41, PBOV1, ENAH, GEMIN8,
MAFK, TPSD1, TMTC3, SLC38A1, PRH2, STK35, EPM2AIP1, RBSN, KRTAP1-5, C1orf226, PTTG1IP, PDP2, MAN2A2, ZKSCAN8, GPR143, PDLIM1, CCDC93, ADPRH, PHF14, SEPTIN3, WNT4, LRAT, WDFY3, CALCRL, SLC27A1,
KIF5C, PTCD3, ZXDC, EIF5A2, DYNC1LI2, LIPA, GFPT1, MARS2, WNK4, USP51, CLDN16, VEZF1, PRR20D, KATNBL1, QSOX2, GPI, ALPK3, CMTM6, LRCH1, PLAU, SMYD5, VWA3A, DLGAP1, ACOT13, EXTL2,
CHST6, COL4A1, AFF1, NFATC1, ABCG2, RHOU, MRPS18C, TSPAN2, CDIN1, TFDP2, TENT4A, AP3S2, TNS1, ARFGAP2, TKFC, FAM167A, CNNM1, DNAL1, ECI2, SAMD4B, FKTN, WDR93, MBLAC2, MPC1, SP4,
ARGFX, ARHGAP19, SP3, TRIM33, ATP1B4, AGFG1, TVP23C, UBLCP1, TMEM236, GPR132, SORCS2, RAB27B, RBMXL1, NTMT1, C3orf70, TP53TG3B, TRIM31, CLCN5, REST, MRPL57, ZCCHC2, EPHB1, CYP3A4, S100PBP, NDST3,
SMU1, MIR646HG, GPD1L, CDH1, SAA2, LPP, RAB40C, SLC1A2, TLCD5, IL7R, ATG12, ZSCAN22, SESTD1, ANGPTL4, GRM7, KRABD5, RIMS1, MOBP, RYBP, CTNS, TENT5A, COG5, LINC03040, PRKACB, PDPR,
ECT2L, QSER1, PTGFRN, SULF2, LRRC38, ZNF320, NID1, RSBN1, IL2RA, PATE4, FUT1, QKI, ENC1, FABP2, PIRT, ADARB1, GABRA1, CROT, PLEKHB1, GUCD1, GPR156, JAM3, ZNF585A, CELF3, JMJD6,
PALM2AKAP2, KLK6, UGT3A2, CAMSAP1, SLAMF6, MXD1, GREM1, SPTLC2, BCL2, RDM1, FBXL18, RARA, HRCT1, POLI, SPNS2, MTMR4, FBXW11, MTMR7, SNX2, ULK1, C17orf75, THRSP, EPB41L2, ACVR1C, GALNT12,
KCND3, PGK1, SYT9, IP6K3, ZBTB6, RIC1, IL27RA, SH2D4B, ZNF585B, CDK17, FAM53C, MAT1A, CCNB1, RABIF, ZKSCAN3, NUDT4, ARHGEF17, ZFP41, ACTR1A, TMEM132C, TRAM1L1, MPEG1, MBNL3, IRF6, POLE,
NRIP1, ITGBL1, ADIPOR2, DLGAP2, TP53AIP1, HEY2, RPS28, GNB3, CES3, TMEM79, NT5DC3, GALC, GCSH, KCNB1, RIMS3, CAVIN2, UTRN, PIGK, RALGAPB, GLS, UBE2G2, SLC47A1, ZNF615, QPCTL, ZNF207,
ANO6, CD58, RNF38, NUMBL, PRLR, ZNF282, SLC24A3, WNT2, SLC25A27, TEK, GRPEL1, LRP4, NTRK2, P2RY14, CASP3, CACNB2, LRRC20, MAGEC2, SCD, ATP6V0E1, UBAP2L, UCK2, NIBAN1, AMER2, SLFN13,
TTYH3, MPZL1, ATP23, HMOX2, COX6A1, MTX3, CCDC97, AKAP14, SNTB2, ARPIN, ATG2B, PADI3, PRR20B, MTCL3, NRG4, TMEM185B, CCSER1, C11orf52, BBS9, HMGA2, RAP1GDS1, TDRD6, HLA-F, FLVCR2, ELMOD1,
KIT, XKR4, GIPC3, MCC, PRR20C, ASB4, AKAP13, HEMK2, NRM, LY6G5B, ZNF317, ZFTA, CADM4, AK2, ADGRD1, CORO1B, ST6GAL2, CMTM3, SLAMF8, SLC12A6, MAOA, MS4A6A, SEPTIN6, LRRC8C, PPIL6,
REV3L, SLAIN1, SEZ6, ARHGAP17, TBC1D24, UBTD2, GDAP2, REXO1L1P, SYNPO2L, AGFG2, CNNM3, UNC5C, MLLT10, KBTBD6, FBXW8, TMEM50B, MALT1, ZCCHC24, SOAT1, FCHO2, PLEK, HMGN4, LIMCH1, LINGO4, ANKRD26,
PARVA, EXOC5, REPS2, ZNF75A, BCKDHB, SLC44A2, MICU3, SORL1, PEDS1-UBE2V1, CCBE1, C7, MYLK4, DLX4, ARC, MFRP, FSTL3, TNKS, STK3, NLGN4X, MBD2, LHFPL2, TTC33, ZDHHC3, TMEM150A, RTL8B,
CAVIN4, RIBC1, B4GALNT3, PDE2A, IQCK, GUCY1A1, C3orf62, CAV3, RPL39, AKR1D1, BAG1, MUS81, TMEM115, CTTNBP2, HECTD2, SDHAF2, OLFM4, PANX1, MCM4, CYCS, HPS4, ZNF517, XPO5, SLC49A4, SELPLG,
DNMBP, NEDD4L, ATXN7L3B, KMT2A, HM13, VSIG1, MIER3, RALGPS1, CYTH4, CCDC77, ANO5, SRD5A1, IL36RN, SLC12A2, GNAO1, AADACL3, TEP1, RTN1, GRWD1, MEAF6, TECRL, IGFBP3, POLR3H, ZNF512, SEMA3E,
SFXN1, DRP2, RNF103-CHMP3, BEAN1, FAT2, SUSD3, BMPR1B, ELF3, SEL1L, PRTFDC1, MSMP, SNX21, WDR17, IRGQ, NCBP2, TSPAN12, H2AJ, TRIL, CHCHD3, SRGAP3, PAX7, LGALS8, VPS52, CXCR2, INF2,
STAU2, BTBD1, KCNH5, SEMA4D, YIF1B, PLEKHF2, ST3GAL1, SPRY3, ZNF22-AS1, FAM124A, USP13, LIMD1, ZNF3, GYS1, TMCO1, MED12L, COL4A2, NDRG3, ADARB2, CASR, NCAPH2, ADAMTS2, HPS1, MIEF1, TFR2,
NFAT5, TSPAN14, KLHDC7A, THUMPD3, SYT11, EMX1, THBD, TBC1D20, RIOK3, GPN3, GIT2, MARK1, ANKRD12, CTCF, UGGT1, OTULINL, TCF7L1, TCF4, NBL1, ENG, PSD3, NR4A3, PEA15, DDX3X, TRADD,
CYFIP2, MS4A12, SYT15, G3BP2, ITPRIPL2, SMYD4, KCTD18, INSL6, PCDH7, ZBED10P, BCL2L11, TET2, ZNF329, PSMA8, TNF, GPX8, ASAP3, DVL3, DPYS, KBTBD2, HMGN5, RBM8A, PPP4R1, TJP1, ZNF275,
ING5, PATE2, GM2A, BMERB1, FAM133A, PLG, AQP4, TMEM170B, EIF1AX, CADPS2, PARD6B, UBE2QL1, IFT81, PLN, PARP8, HAND1, ABHD13, KITLG, CAMKK1, LBH, MPZ, EFHD2, PLEKHA4, FDX1, CIDEB,
GFRA1, DTNA, RC3H1, EFNA2, BBS10, CELF1, RNF170, SNN, OR13A1, PTPN11, SHISAL1, SLC6A14, MAP3K13, RNMT, ABCD4, MEN1, CNTNAP5, CAPN2, APBB2, PHLDA1, IKBIP, MMGT1, SLC7A5, HYCC2, SMN1,
RORA, FUBP1, FAM199X, UBA5, SMIM3, LSM11, ZNF875, SMN2, ATP2C1, OR51E2, ADHFE1, GARS1, ADGRG4, ZBTB41, RBFOX2, SIX1, TNFRSF21, ZNF264, CNKSR3, EPN3, TRPM1, PRR20A, GK5, MTR, SLC22A5,
ZNF480, RNF19A, ICOSLG, NWD2, ANKFY1, SPTSSA, USP8, XKRX, SEMA3F, ASB5, CXADR, TRIM17, TNC, COL5A1, DEPDC1B, NAA25, SYTL5, TYW5, CNRIP1, SLC26A2, ZHX1, ELL3, BORCS7, NUDT16L1, PCDH11Y,
PPP1R16B, ERMAP, RLIM, CORO2A, KIF1B, MRTO4, SERTAD3, GRM6, KPNA1, ABCC9, UQCRQ, ERMP1, CBARP, NOS1AP, CPPED1, CTNNA3, MECOM, CSDC2, TEX36, SPIN1, TXNDC5, SPTY2D1, ACSL5, AP1S3, CLDND1,
CD248, EMB, SFT2D3, ZNF326, AARD, WBP1L, ADAMTS15, TMCO4, PEAK1, CANX, UROD, PLXDC1, USP37, ZNF33B, DAG1, ZNF549, POU3F2, CNKSR2, SDK2, IL1A, SART3, ZNF319, TTC39C, COPB2, RBM27,
RGS4, SLC26A7, PCSK6, VIRMA, SLC50A1, CREBL2, RAP2B, TRUB1, TMEM177, FAF2, FAM131C, KDM5A, EARS2, PRDM1, LETM2, TPCN2, SLC44A3, ARNT, MAPK1, TBCA, ANAPC7, ZDHHC21, ASB13, DYNC1I1, LONRF1
